# kinase activator activity

Organism: Canis lupus familiaris
Source: Gene Ontology annotations
Aspect: molecular function
Evidence codes: IBA biological aspect of ancestor; IEA electronic annotation

Binds to and increases the activity of a kinase, an enzyme which catalyzes of the transfer of a phosphate group, usually from ATP, to a substrate molecule.

Genes annotated directly (2):
- BCL10 (BCL10 immune signaling adaptor): contributes to, IBA; IEA | enables, IEA
- MALT1 (MALT1 paracaspase): contributes to, IEA

Genes annotated directly: enables, IEA (5):
MOB1B, RAB29, RANBP2, TAB1, TGFBR2

Further genes annotated to more specific terms (92):
A0A8I3NRG8, PRKCD, DAZAP2, TPX2, RPTOR, GCN1, MAP3K13, RAD50, LOC611691, FERMT2, CCND3, TOM1L1, CD24, PARP16, FAM20A, STRADB, CDK5R1, DGKQ, GPRC5D, ERBB3, CKS2, MTCP1, MLST8, ALKAL2, ALS2,
MAP2K2, SAV1, ABI1, CCDC88A, ABL1, MOB3B, MAP2K1, CAB39L, LTF, GPRC5A, RGCC, DAXX, MAP3K20, MNAT1, MT-III, NEK9, GPRC5C, GREM1, MOB3A, WNT11, AFAP1L2, A0A8I3N6F7, DELE1, CNOT12, EGF,
AXIN1, TGFB1, MOB1A, ALK, WNK1, CCND1, CCNYL1, CCNK, EREG, ETAA1, EGFR, MAPRE3, IQGAP1, SPDYA, ANGPT4, TCL1A, ALKAL1, CD40LG, NGF, CKS1B, TCL1B, CCNT1, HBEGF, CAB39, IGF2,
AGRN, A0A8I3Q225, CCNY, TOPBP1, PARP6, PRKAG2, A0A8I3SAH2, GPRC5B, NRG1, EPO, RICTOR, STK11, DBF4B, GHRL, STRADA, RPLP1, GRM5

Identifier: GO:0019209
Parent terms: is a enzyme activator activity; is a kinase regulator activity
Child terms with annotated genes: protein kinase activator activity (94)
